GO term: spinal cord motor neuron cell fate specification
Species: Homo sapiens
Database: Gene Ontology annotations
Description: The process in which a cell becomes capable of differentiating autonomously into a motor neuron in an environment that is neutral with respect to the developmental pathway.
Identifier: GO:0021520
Parent terms: is a neuron fate specification; part of spinal cord motor neuron differentiation
Aspect: biological process
Evidence codes: IBA biological aspect of ancestor; IEA electronic annotation; ISS sequence or structural similarity

Genes annotated directly (3):
- MNX1 (motor neuron and pancreas homeobox 1): involved in, IEA; IBA
- SERTM2 (serine rich and transmembrane domain containing 2): involved in, ISS; IEA
- LMO4 (LIM domain only 4): involved in, IBA; IEA
